Phenotype: abnormal gastroesophageal sphincter physiology
Species: Mus musculus
Database: Mouse Genome Informatics, Mammalian Phenotype annotations of single-gene genotypes
Description: any functional anomaly of the thick circular layer of gastric musculature encircling the gastroesophageal junction that functions to reduce backflow into the esophagus from the stomach
Identifier: MP:0010154
Synonyms: abnormal cardiac sphincter physiology; abnormal inferior esophageal sphincter physiology; abnormal inferior oesophageal sphincter physiology; abnormal lower esophageal sphincter physiology; abnormal lower oesophageal sphincter physiology
Parent terms: is a abnormal digestive system physiology; is a abnormal muscle physiology
Child terms with annotated genes: esophageal achalasia (1)

Genes whose perturbation gives this phenotype (1):
- Nos1 (nitric oxide synthase 1, neuronal): Nos1<tm1Plh>/Nos1<tm1Plh> PMID:10444441

Further genes annotated to more specific terms (1):
Lmna
